microRNA set: regulation of thalamus size (GO:0090067)
Species: Mus musculus
Database: miEAA, GO Annotations indirect mature

microRNAs (1):
mmu-miR-16-5p
